Organism: Homo sapiens
Source: miEAA, TransmiR Transcription factors precursor

microRNAs (25):
- hsa-mir-4751
- hsa-mir-2909
- hsa-mir-5695
- hsa-mir-3648-2
- hsa-mir-6882
- hsa-mir-6777
- hsa-mir-548d-1
- hsa-mir-1306
- hsa-mir-3163
- hsa-mir-340
- hsa-let-7i
- hsa-mir-4727
- hsa-mir-6767
- hsa-mir-619
- hsa-mir-567
- hsa-mir-640
- hsa-mir-762
- hsa-mir-6752
- hsa-mir-3618
- hsa-mir-33b
- hsa-mir-10396a
- hsa-mir-4519
- hsa-mir-4738
- hsa-mir-3940
- hsa-mir-4793

microRNA set: KDM5C
